GO0015833 peptide transport
Mus musculus, miEAA, miRWalk GO mature

microRNAs (2):
mmu-miR-149-5p, mmu-miR-24-3p
